Organism: Mus musculus
Source: Alliance of Genome Resources curated wild-type expression
Aspect: anatomical structure

Genes expressed here (2):
- Fgf10 (fibroblast growth factor 10): (TS24, RNA in situ) PMID:27590203; (TS22, RNA in situ) PMID:27590203
- Fgfr2 (fibroblast growth factor receptor 2): (TS22, RNA in situ) PMID:27590203; (TS24, RNA in situ) PMID:27590203

Structure: lateral nasal gland 2
Identifier: EMAPA:38102
Parent terms: is a lateral nasal gland
